Relations of Homo sapiens NKX1-2 in curated interaction databases, through Pathway Commons

NKX1-2 interacts with PRR13 (BioGRID) [PMID 32296183]; RHOXF2 (BioGRID) [PMID 32296183].